Organism: Homo sapiens
Source: Enrichr
Each entry lists human proteins that interact, or are predicted to interact, with a virus or viral protein.

Adeno-associated virus - 2 assembly activating protein AAP: YWHAG, YWHAE, YWHAB, YWHAQ, SFN, YWHAZ, YWHAH
Adult diarrheal rotavirus strain J19 VP4: YWHAG, YWHAB, YWHAQ, SFN, YWHAZ, YWHAH
African green monkey simian foamy virus Bet (gene: bel): YWHAG, YWHAE, YWHAB, YWHAQ, SFN, YWHAZ, YWHAH
Aichi virus 1 2A: APP, SRC, STAT1, STAT3, CTNNB1, HSPA4, GRB2, ACBD3
Alkhumra hemorrhagic fever virus matrix protein M: APP, UBC, BAG3, ITGA4, STAT3, EP300, UBD
Alphapapillomavirus 3 transforming protein E7 (gene: E7): RB1, RBL1, RBL2, VARS1, SUMO2, ESR1
Alphapapillomavirus 4 early protein E7 (gene: E7): RB1, RBL1, RBL2, VARS1, BAG3, FN1
Alphapapillomavirus 4 early protein E4 (gene: E4): YWHAG, YWHAE, YWHAB, YWHAQ, SFN, YWHAZ, YWHAH
Alphapapillomavirus 7 major capsid L1 protein (gene: L1): YWHAG, YWHAE, YWHAB, YWHAQ, SFN, YWHAZ, YWHAH
Astrovirus MLB3 ORF1b: YWHAG, NPM1, YWHAB, GRB2, YWHAZ, TP53
Astrovirus VA4 putative capsid protein: APP, NPM1, YWHAE, CTNNB1, YWHAQ, BRCA1, GRB2, YWHAZ
Astrovirus VA4 ORF1b: YWHAG, YWHAE, YWHAB, YWHAQ, SFN, YWHAZ, YWHAH
BK polyomavirus VP3: YWHAG, YWHAE, YWHAB, YWHAQ, SFN, YWHAZ, YWHAH
BK polyomavirus VP1: NPM1, SRC, STAT1, STAT3, EP300, GRB2
BK polyomavirus VP2: YWHAG, YWHAE, YWHAB, YWHAQ, SFN, YWHAZ, YWHAH
Banna virus strain JKT-6423 VP4: YWHAG, YWHAE, YWHAB, YWHAQ, SFN, YWHAZ, YWHAH
Banna virus strain JKT-6423 Vp9: YWHAG, YWHAE, STAT1, YWHAB, YWHAQ, GRB2, YWHAZ, YWHAH
Barmah Forest virus E1 protein: YWHAG, YWHAE, STAT1, YWHAB, YWHAQ, GRB2, YWHAZ, YWHAH
Beilong virus nucleocapsid protein (gene: N): YWHAG, BAG3, CDK2, ESR1, YWHAZ
Bufavirus-3 hypothetical protein: YWHAG, YWHAE, YWHAB, YWHAQ, SFN, YWHAZ, YWHAH
Bundibugyo ebolavirus second secreted glycoprotein (gene: GP): NPM1, VPREB3, ITGA4, CD8B, BRCA1, GRB2, VCAM1
Bunyamwera virus hypothetical protein: YWHAG, YWHAE, YWHAB, YWHAQ, SFN, YWHAZ, YWHAH
Cercopithecine alphaherpesvirus 2 myristylated tegument protein (gene: UL11): YWHAG, YWHAE, YWHAB, YWHAQ, SFN, YWHAZ, YWHAH
Cercopithecine alphaherpesvirus 2 envelope glycoprotein K (gene: UL53): YWHAG, YWHAE, YWHAB, YWHAQ, SFN, YWHAZ, YWHAH
Cercopithecine alphaherpesvirus 2 DNA packaging tegument protein UL25 (gene: UL25): YWHAG, YWHAE, YWHAB, YWHAQ, SFN, YWHAZ, YWHAH
Cercopithecine alphaherpesvirus 2 transactivating tegument protein VP16 (gene: UL48): YWHAG, YWHAE, YWHAB, YWHAQ, SFN, YWHAZ, YWHAH
Cercopithecine alphaherpesvirus 2 DNA packaging tegument protein UL17 (gene: UL17): YWHAG, YWHAE, YWHAB, YWHAQ, SFN, YWHAZ, YWHAH
Cercopithecine alphaherpesvirus 2 deoxyribonuclease (gene: UL12): YWHAG, GSK3B, YWHAE, YWHAB, GRB2, YWHAZ
Cercopithecine alphaherpesvirus 2 tegument protein UL16 (gene: UL16): YWHAG, YWHAE, YWHAB, YWHAQ, SFN, YWHAZ, YWHAH
Cercopithecine alphaherpesvirus 2 tegument protein VP11/12 (gene: UL46): YWHAG, YWHAE, YWHAB, YWHAQ, SFN, YWHAZ, YWHAH
Cercopithecine alphaherpesvirus 2 envelope glycoprotein M (gene: UL10): YWHAG, YWHAE, YWHAB, YWHAQ, SFN, YWHAZ, YWHAH
Cercopithecine alphaherpesvirus 2 regulatory protein ICP22 (gene: US1): YWHAG, YWHAE, YWHAB, YWHAQ, SFN, YWHAZ, YWHAH
Cercopithecine alphaherpesvirus 2 tegument protein UL14 (gene: UL14): YWHAG, YWHAE, YWHAB, YWHAQ, SFN, YWHAZ, YWHAH
Cercopithecine alphaherpesvirus 2 DNA packaging protein UL33 (gene: UL33): YWHAG, YWHAE, YWHAB, YWHAQ, SFN, YWHAZ, YWHAH
Cercopithecine alphaherpesvirus 2 transcriptional regulator ICP4 (gene: RS1): YWHAG, YWHAE, YWHAB, YWHAQ, SFN, YWHAZ, YWHAH
Cercopithecine alphaherpesvirus 2 DNA polymerase catalytic subunit (gene: UL30): YWHAG, RB1, YWHAE, YWHAB, YWHAQ, SFN, YWHAZ, YWHAH
Cercopithecine alphaherpesvirus 2 tegument protein VP13/14 (gene: UL47): YWHAG, YWHAE, YWHAB, YWHAQ, SFN, YWHAZ, YWHAH
Cercopithecine alphaherpesvirus 2 capsid triplex subunit 1 (gene: UL38): YWHAG, YWHAE, YWHAB, YWHAQ, SFN, YWHAZ, YWHAH
Cercopithecine alphaherpesvirus 2 tegument protein UL37 (gene: UL37): YWHAG, YWHAE, YWHAB, YWHAQ, SFN, YWHAZ, YWHAH
Cercopithecine betaherpesvirus 5 envelope protein UL128 (gene: UL128): YWHAG, YWHAE, YWHAB, YWHAQ, SFN, YWHAZ, YWHAH

Collection: Virus-Host PPI P-HIPSTer 2020
